Organism: Homo sapiens
Source: Enrichr library Rummagene kinases
Set type: gene sets mined from supplementary tables of open-access papers
Resource: https://rummagene.com/

Genes (453):
MRE11, CLSPN, MUTYH, OGG1, TIMELESS, INO80D, H2AC4, VPS37D, H2AZ2, CCNA1, USP1, NELFB, RAD51C, H2BC11, LIG4, SUMO3, COPS2, POLE4, RHNO1, SIRT6, POLR2B, ALKBH5, RAD51AP1, COX17, CHEK2,
EME1, POLA1, FTO, VPS37B, H2AB3, H2AC19, UBE2NL, CLP1, GPS1, H4C9, APRT, XRCC4, UBA7, NCBP2, SLX4, PAXIP1, H4C11, H4C16, XPC, INO80B, POLR1C, ZNF830, ATR, CENPX, CUL4B,
SLX1B, SUPT4H1, NCBP2L, POLR2J2, CCNT1, ACD, EYA4, RFC4, UNG, NME4, POLR1D, H2AB1, HMGN1, TAF6, POLR3GL, AK1, ADA, NELFCD, CDK2, TYMS, POLR2G, POLR2D, RAD17, CDA, DCLRE1A,
UVSSA, RNMT, DAD1, UMPS, AAAS, YY1, NHEJ1, POLR2A, FAN1, HPRT1, GMPR2, POLR2F, MSH6, H2BC1, TERF2IP, H4C1, PARP1, GSDME, ABRAXAS1, NFX1, H2AC20, BAZ1B, POLR3C, H2AX, ERCC8,
MAPK8, USP45, CDK7, RUVBL1, MNAT1, POLQ, ABL1, H4C14, DGUOK, RBBP8, HUS1, MAD2L2, TAF12, GTF2H1, H2BC21, RPA1, FANCC, PRPF19, POLR2C, NT5C3A, TIPIN, RAD23A, GUK1, RAD1, H4C12,
USP11, BAP1, TDG, RMI2, CDK12, GTF2B, PDE4B, XRCC2, NSD2, USP7, NELFE, TDP1, INO80, TAF1C, TERF2, ZNF707, RAD9B, FANCE, FANCM, TARBP2, MPG, RFC1, ACTR8, NTHL1, ATRIP,
PDE6G, ACTL6A, BABAM2, RPA3, POT1, H4C6, APEX1, PIAS1, INO80C, LIG1, TAF13, H4C8, ACTB, REV3L, JUN, POLD2, APBB1, CCNA2, XAB2, MCRS1, ERCC4, FAAP100, DDB1, FAAP20, PPIE,
RPA2, TFPT, H2BC6, COPS8, AK3, H4C3, GTF2H5, H2AB2, BRCA1, CCNO, POLR2J3, ERCC1, XPA, ALKBH3, SMAD5, POLR2H, SDCBP, RRM2B, TOPBP1, NBN, DCTN4, RFC5, FOS, CDK13, ISG15,
GTF2H3, EP300, ARL6IP1, SNAPC4, POLR2J, CSTF3, EDF1, MGMT, FEN1, SAC3D1, XRCC3, RAD23B, RAD18, FANCD2, RNF4, WDR48, ERCC3, H2BC8, CETN2, INO80E, CANT1, HCLS1, NME1, RCHY1, TSG101,
NME3, ASCC3, ALYREF, SUMO1, RAE1, RAD50, H2AC8, UBE2I, BOLA2B, BRCC3, ITPA, MSH2, NPLOC4, POLE3, SUPT5H, H2AC7, TMED2, RNF111, ISY1-RAB43, CHEK1, USP43, NEIL3, H4C4, ATM, ALKBH2,
ELOA, GTF2A2, VPS28, MPC2, REV1, H2BC26, GTF3C5, NUDT9, UPF3B, BRCA2, HERC2, GTF2H2C, RIF1, POLH, PIAS3, TP53BP1, BCAM, RAD51B, USP10, SUMO2, UBA52, TAF10, SPRTN, TERF1, SMARCA5,
H2BC10, CENPS, TP53, COPS3, MDC1, SSRP1, H2BC5, POLR2K, ELL, AQR, TCEA1, PCLAF, DDB2, AGO4, POLA2, POLI, PPP4R2, POLD4, POLR2I, POLD1, H4C5, POM121, MSH3, EME2, POLM,
CHD1L, RMI1, BRF2, PNP, UBC, SURF1, GPX4, PNKP, UBE2B, DTL, KPNA2, ACTR5, ATF2, ERCC2, PRIM1, TRIM25, POLN, CCNT2, RAD52, PMS2, BCAP31, FANCF, COPS4, EYA1, SLX1A,
POLE, ADPRS, XRCC6, STX3, MBD4, ERCC6, FANCG, H2BC7, NFRKB, FANCA, COPS6, TDP2, PARG, SEC61A1, XRCC5, UBE2L6, SPIDR, PARP2, UFD1, EIF1B, TAF9, CUL4A, DGCR8, MLH1, ISY1,
COPS7A, BLM, CMPK2, SUPT16H, DNA2, BRIP1, UIMC1, CTDP1, GEN1, KDM4B, NELFA, DUT, ERCC5, POLR2E, KAT5, RTEL1, BOLA2, POM121C, BABAM1, GTF2H2, NT5C, IMPDH2, CENPS-CORT, GTF2H4, ELOB,
PPP5C, LIG3, FANCB, NUDT21, H2AJ, NEIL1, DCLRE1B, H4C2, FAAP24, RAD51D, PALB2, ELOC, GTF2F2, SRSF6, TINF2, RALA, UBE2V2, POM121B, PRKDC, ASCC1, RFC3, NPR2, COPS7B, BARD1, CDK9,
GTF2H2C_2, POLD3, UBE2T, NEIL2, SMUG1, H4C15, POLK, XRCC1, H2BC13, MUS81, RAD9A, POLB, PCNA, UBE2N, FANCL, PIAS4, RBX1, RNF168, RPS27A, ADRM1, MRPL40, ADCY6, ASCC2, SF3A3, VCP,
POLR2L, FANCI, H2AZ1, H4C13, EYA3, H2AC18, KDM4A, DCLRE1C, POLR1H, POLL, POLE2, RAD51, WRN, SNAPC5, GTF2F1, H2BC4, PPP4C, UBB, CCNK, EYA2, TOP3A, TK2, COPS5, EXO1, RFC2,
CCNH, RNF8, ZWINT

Gene list: PMC9731848-mmc4.xlsx-Sheet1-DDR Genes DDR1
Study: PMC9731848
